PMC10243915-uxad037 Suppl Supplementary Table s1a.pdf-382-MEF2C MEF2C
Homo sapiens, Enrichr library Rummagene transcription factors

Study: PMC10243915
Set type: gene sets mined from supplementary tables of open-access papers
Resource: https://rummagene.com/

Genes (21):
- SOWAHD (sosondowah ankyrin repeat domain family member D)
- CLBA1 (clathrin binding box of aftiphilin containing 1)
- HACD1 (3-hydroxyacyl-CoA dehydratase 1)
- PCOLCE (procollagen C-endopeptidase enhancer)
- SMC1B (structural maintenance of chromosomes 1B)
- GLOD4 (glyoxalase domain containing 4)
- PSPH (phosphoserine phosphatase)
- MIIP (migration and invasion inhibitory protein)
- LRRC30 (leucine rich repeat containing 30)
- POMGNT2 (protein O-linked mannose N-acetylglucosaminyltransferase 2 (beta 1,4-))
- ADAM20 (ADAM metallopeptidase domain 20)
- TMUB1 (transmembrane and ubiquitin like domain containing 1)
- SEPTIN12 (septin 12)
- GPN1 (GPN-loop GTPase 1)
- PIMREG (PICALM interacting mitotic regulator)
- ICAM1 (intercellular adhesion molecule 1)
- ZNF598 (zinc finger protein 598, E3 ubiquitin ligase)
- SHROOM4 (shroom family member 4)
- GCC2 (GRIP and coiled-coil domain containing 2)
- FOXJ1 (forkhead box J1)
- ZNF250 (zinc finger protein 250)
